Gene set: POLYMICROGYRIA, BILATERAL FRONTOPARIETAL
Species: Homo sapiens
Database: Enrichr library DisGeNET
Set type: genes associated with a disease
Resource: https://www.disgenet.org

Genes (12):
- GPRC5C (G protein-coupled receptor class C group 5 member C)
- ADRA1A (adrenoceptor alpha 1A)
- LPAR2 (lysophosphatidic acid receptor 2)
- SSTR4 (somatostatin receptor 4)
- ACKR3 (atypical chemokine receptor 3)
- EDNRA (endothelin receptor type A)
- CXCR6 (C-X-C motif chemokine receptor 6)
- GPRC5D (G protein-coupled receptor class C group 5 member D)
- ADGRG1 (adhesion G protein-coupled receptor G1)
- BRS3 (bombesin receptor subtype 3)
- GPR42 (G protein-coupled receptor 42)
- ADRA2B (adrenoceptor alpha 2B)
